Organism: Arabidopsis thaliana
Source: Gene Ontology annotations
Aspect: biological process
Evidence codes: IMP mutant phenotype

Genes annotated directly (1):
- AT1G13230 (Leucine-rich repeat (LRR) family protein): acts upstream of or within, IMP PMID:17397506

Further genes annotated to more specific terms (20):
- RAD54 (DNA repair/recombination protein)
- OBE1 (potyvirus VPg interacting protein (DUF1423))
- SYTA (synaptotagmin A)
- NSI (nuclear shuttle interacting)
- ERMO2 (Sec23/Sec24 protein transport family protein)
- PDLP2 (plasmodesmata-located protein 2)
- OBE2 (potyvirus VPg interacting protein (DUF1423))
- PDLP3 (plasmodesmata-located protein 3)
- PCAP1 (plasma-membrane associated cation-binding protein 1)
- PDLP1 (plasmodesmata-located protein 1)
- PDLP4 (plasmodesmata-located protein 4)
- MPI7 (CAMV movement protein interacting protein 7)
- IMPA-4 (importin alpha isoform 4)
- RTM1 (Mannose-binding lectin superfamily protein)
- RH8 (RNAhelicase-like 8)
- AT1G80280 (alpha/beta-Hydrolases superfamily protein)
- SGR4 (Vesicle transport v-SNARE family protein)
- CRL (crumpled leaf)
- RTM2 (HSP20-like chaperones superfamily protein)
- PLE (Microtubule associated protein (MAP65/ASE1) family protein)

GO term: biological process involved in symbiotic interaction
A process carried out by gene products in an organism that enable the organism to engage in a symbiotic relationship, a more or less intimate association, with another organism. The various forms of symbiosis include parasitism, in which the association is disadvantageous or destructive to one of the organisms; mutualism, in which the association is advantageous, or often necessary to one or both and not harmful to either; and commensalism, in which one member of the association benefits while the other is not affected. However, mutualism, parasitism, and commensalism are often not discrete categories of interactions and should rather be perceived as a continuum of interaction ranging from parasitism to mutualism. In fact, the direction of a symbiotic interaction can change during the lifetime of the symbionts due to developmental changes as well as changes in the biotic/abiotic environment in which the interaction occurs. Microscopic symbionts are often referred to as endosymbionts.
Identifier: GO:0044403
Parent terms: is a biological process involved in interspecies interaction between organisms
Child terms with annotated genes: biological process involved in interaction with host (18); intracellular transport of virus (2)
